Guide to Pharmacology Chemical Ligands of Receptors
Organism: Homo sapiens
Source: Harmonizome
Chemical ligand-receptor interactions curated by experts

[3H]pentazocine: SIGMAR1
10 10-difluoro TXA2: TBXA2R
[3H]BIBP3226: NPY1R
[Phe(Me)7]neurokinin B: TACR2, TACR3
d[Leu4]AVP: AVPR1A, AVPR1B, AVPR2, OXTR
d[Leu4 Dap8]VP: AVPR1A, AVPR1B, AVPR2, OXTR
[125I]AB-MECA: ADORA3
[des-Pro8 des-Phe9 des-Arg10]kallidin: BDKRB1
PBC-264: CCKBR
[3H]5-HT: HTR1D, HTR1E, HTR2B, HTR7
brucine N-oxide: CHRM1, CHRM2, CHRM3, CHRM4, CHRM5
[3H]digoxin: SLCO4C1
(4R)-6-{2-[chloro(cyclohexyl)methyl]-4 6-dimethylphenoxymethyl}-4-hydroxyoxan-2-one: HMGCR
methyl-piperidino-pyrazole: ESR1
[125I]PYY (pig): NPY1R, NPY4R
[3H]gastrin: CCKBR
[33P]H2 relaxin: RXFP1, RXFP2
[Thr4 Gly7]OT: AVPR1A, OXTR
[Phe13]bombesin: GRPR, NMBR
[125I]NPFF: NPFFR1, NPFFR2
[125I]Tyr45-kisspeptin-15: KISS1R
[(6E)-7 11-dimethyl-1-phosphonododeca-6 10-dien-1-yl]phosphonic acid: FDFT1
[125I]CCL1 (human): CCR8
[125I]GIP: GIPR
[Leu9 des-Arg10]kallidin: BDKRB1
[125I]d(CH2)5[Tyr(Me)2 Thr4 Orn8 Tyr-NH29]OVT: OXTR
[3H]dexamethasone: NR3C1
[Leu31 Pro34]PYY (pig): NPY1R, NPY4R
NNC-711: SLC6A1
[3H]SR48692: NTSR1
